Organism: Bos taurus
Source: Gene Ontology annotations
Aspect: biological process
Evidence codes: IEA electronic annotation

Genes annotated directly (1):
- POMC (proopiomelanocortin): involved in, IEA

GO term: positive regulation of oxytocin production
Any process that activates or increases the frequency, rate or extent of production of oxytocin.
Identifier: GO:0140668
Parent terms: is a positive regulation of gene expression; is a regulation of oxytocin production
Regulates: positively regulates oxytocin production
